Set: rRNA binding (GO:0019843)
Species: Danio rerio
Database: FishEnrichr library GO Molecular Function 2018
Set type: genes annotated to a Gene Ontology molecular function

Genes (27):
- rps13 (ribosomal protein S13)
- cirbpa (cold inducible RNA binding protein a)
- mrpl11 (mitochondrial ribosomal protein L11)
- rplp0 (ribosomal protein, large, P0)
- rpl5a (ribosomal protein L5a)
- mrps6 (mitochondrial ribosomal protein S6)
- imp4 (IMP U3 small nucleolar ribonucleoprotein 4)
- ptcd3 (pentatricopeptide repeat domain 3)
- rpl23 (ribosomal protein L23)
- utp23 (UTP23 small subunit processome component)
- imp3 (IMP U3 small nucleolar ribonucleoprotein 3)
- emg1 (EMG1 N1-specific pseudouridine methyltransferase)
- mrps11 (mitochondrial ribosomal protein S11)
- eral1 (Era like 12S mitochondrial rRNA chaperone 1)
- mrps7 (mitochondrial ribosomal protein S7)
- rps9 (ribosomal protein S9)
- mrpl16 (mitochondrial ribosomal protein L16)
- ppan (peter pan homolog)
- rpf2 (ribosome production factor 2 homolog)
- rpf1 (ribosome production factor 1 homolog)
- rps14 (ribosomal protein S14)
- utp25 (UTP25 small subunit processor component)
- rpl5b (ribosomal protein L5b)
- rps5 (ribosomal protein S5)
- cirbpb (cold inducible RNA binding protein b)
- mrpl18 (mitochondrial ribosomal protein L18)
- rpl12 (ribosomal protein L12)
